Disease: Postoperative Atrial Fibrillation
Species: Homo sapiens
Database: Rat Genome Database disease ontology annotations
Description: Abnormal cardiac rhythm that is characterized by rapid, uncoordinated firing of electrical impulses in the upper chambers of the heart (HEART ATRIA) following cardiac surgery.
Identifier: DOID:9008652
Synonyms: POAF
Parent terms: is a atrial fibrillation; is a Postoperative Complications
Evidence codes: IAGP association of genotype and phenotype; IEP expression pattern

Genes annotated directly (5):
- CAND2 (cullin associated and neddylation dissociated 2 (putative)): IAGP PMID:27203392
- GPX3 (glutathione peroxidase 3): IEP PMID:32197906
- GSN (gelsolin): susceptibility, IAGP PMID:27923400
- IL6 (interleukin 6): disease progression, IEP PMID:18946567
- SERPINE1 (serpin family E member 1): IEP PMID:17846288

Shown not to apply (1):
- CRP (C-reactive protein): no association, IEP PMID:17383336
